GO term: N-acetyllactosaminide beta-1,3-N-acetylglucosaminyltransferase activity
Species: Rattus norvegicus
Database: Gene Ontology annotations
Description: Catalysis of the reaction: a beta-D-galactosyl-(1->4)-N-acetyl-beta-D-glucosaminyl derivative + UDP-N-acetyl-alpha-D-glucosamine = an N-acetyl-beta-D-glucosaminyl-(1->3)-beta-D-galactosyl-(1->4)-N-acetyl-beta-D-glucosaminyl derivative + H+ + UDP.
Identifier: GO:0008532
Parent terms: is a acetylglucosaminyltransferase activity
Aspect: molecular function
Evidence codes: IBA biological aspect of ancestor; IEA electronic annotation; ISO sequence orthology

Genes annotated directly (6):
- B3gnt2 (UDP-GlcNAc:betaGal beta-1,3-N-acetylglucosaminyltransferase 2): enables, IEA; IBA; ISO
- B3gnt3 (UDP-GlcNAc:betaGal beta-1,3-N-acetylglucosaminyltransferase 3): enables, IBA; ISO
- B3gnt4 (UDP-GlcNAc:betaGal beta-1,3-N-acetylglucosaminyltransferase 4): enables, ISO
- B3gnt7 (UDP-GlcNAc:betaGal beta-1,3-N-acetylglucosaminyltransferase 7): enables, IEA; ISO
- B3gnt8 (UDP-GlcNAc:betaGal beta-1,3-N-acetylglucosaminyltransferase 8): enables, IEA; ISO
- B4gat1 (beta-1,4-glucuronyltransferase 1): enables, ISO

Shown not to apply (1):
- B4gat1 : enables, ISO
